microRNA set: HOXA10
Species: Homo sapiens
Database: miEAA, NPInter mature

microRNAs (141):
hsa-miR-128-3p, hsa-miR-646, hsa-miR-1229-3p, hsa-miR-16-1-3p, hsa-miR-1251-5p, hsa-miR-302c-3p, hsa-miR-514b-3p, hsa-miR-4254, hsa-miR-29c-3p, hsa-miR-767-3p, hsa-miR-1298-5p, hsa-miR-9-3p, hsa-miR-340-3p, hsa-miR-3119, hsa-miR-548i, hsa-miR-584-5p, hsa-miR-200b-3p, hsa-miR-548h-5p, hsa-miR-223-3p, hsa-miR-561-3p, hsa-miR-1910-5p, hsa-miR-29b-1-5p, hsa-miR-135b-3p, hsa-miR-1972, hsa-miR-1323,
hsa-miR-665, hsa-miR-15b-3p, hsa-miR-3192-5p, hsa-miR-545-3p, hsa-miR-149-3p, hsa-miR-338-3p, hsa-miR-942-5p, hsa-miR-144-3p, hsa-miR-548j-5p, hsa-miR-135a-5p, hsa-miR-130b-3p, hsa-miR-4307, hsa-miR-3157-5p, hsa-miR-92a-2-5p, hsa-miR-27a-3p, hsa-miR-548w, hsa-miR-100-3p, hsa-miR-1181, hsa-miR-643, hsa-miR-424-3p, hsa-miR-320e, hsa-miR-548b-3p, hsa-miR-3125, hsa-miR-548d-3p, hsa-miR-3116,
hsa-miR-26a-2-3p, hsa-miR-6838-5p, hsa-miR-504-5p, hsa-miR-645, hsa-miR-101-3p, hsa-miR-20a-3p, hsa-miR-320d, hsa-miR-29a-3p, hsa-miR-570-3p, hsa-miR-1276, hsa-miR-3159, hsa-miR-3133, hsa-miR-1207-3p, hsa-miR-548c-3p, hsa-miR-4429, hsa-miR-216a-3p, hsa-miR-511-5p, hsa-miR-411-3p, hsa-miR-217-5p, hsa-miR-320a-3p, hsa-miR-491-3p, hsa-miR-1270, hsa-miR-497-3p, hsa-miR-27b-3p, hsa-miR-1915-3p,
hsa-miR-23a-3p, hsa-miR-205-3p, hsa-miR-15a-3p, hsa-miR-1324, hsa-miR-544a, hsa-miR-656-3p, hsa-miR-16-2-3p, hsa-miR-3148, hsa-miR-514a-3p, hsa-miR-383-5p, hsa-miR-1252-5p, hsa-miR-221-3p, hsa-miR-3681-3p, hsa-miR-200a-3p, hsa-miR-495-3p, hsa-miR-211-5p, hsa-miR-7-2-3p, hsa-miR-548n, hsa-miR-29b-2-5p, hsa-miR-559, hsa-miR-513a-3p, hsa-miR-2355-5p, hsa-miR-2861, hsa-miR-517-5p, hsa-miR-98-5p,
hsa-miR-3065-3p, hsa-miR-195-3p, hsa-miR-4282, hsa-miR-641, hsa-miR-107, hsa-miR-655-3p, hsa-miR-586, hsa-miR-5590-3p, hsa-miR-26a-1-3p, hsa-miR-7-1-3p, hsa-miR-10b-3p, hsa-miR-4328, hsa-miR-620, hsa-miR-4287, hsa-miR-499a-3p, hsa-miR-590-3p, hsa-miR-379-3p, hsa-miR-204-5p, hsa-miR-140-3p, hsa-miR-664a-3p, hsa-miR-142-3p, hsa-miR-651-5p, hsa-miR-4314, hsa-miR-32-3p, hsa-miR-30b-3p,
hsa-miR-630, hsa-miR-600, hsa-miR-103a-2-5p, hsa-miR-629-3p, hsa-miR-4293, hsa-miR-3166, hsa-miR-589-3p, hsa-miR-1321, hsa-miR-634, hsa-miR-374a-3p, hsa-miR-3121-3p, hsa-miR-548a-5p, hsa-miR-320c, hsa-miR-320b, hsa-miR-503-5p, hsa-miR-361-3p
